Organism: Homo sapiens
Source: DisGeNET, curated associations
Class: Neoplastic Process

Associated genes (8):
- GNA11 (G protein subunit alpha 11): score 0.80; CGI, CTD, ORPHANET; 5 papers
- GNAQ (G protein subunit alpha q): score 0.80; CGI, CTD, ORPHANET; 5 papers
- BAP1 (BRCA1 associated deubiquitinase 1): score 0.80; CGI, CTD, GENOMICS_ENGLAND, ORPHANET; 5 papers
- SF3B1 (splicing factor 3b subunit 1): score 0.60; CTD, ORPHANET; 4 papers
- CYSLTR2 (cysteinyl leukotriene receptor 2): score 0.53; CTD, ORPHANET; 1 papers
- PLCB4 (phospholipase C beta 4): score 0.43; CTD; 1 papers
- EIF1AX (eukaryotic translation initiation factor 1A X-linked): score 0.37; CTD; 1 papers
- JMJD6 (jumonji domain containing 6, arginine demethylase and lysine hydroxylase): score 0.31; CTD; 1 papers

Disease: Uveal melanoma
UMLS: C0220633
